Relations of Homo sapiens RFT1 in MSigDB transcription factor motif sets, through Pathway Commons

RFT1 has its expression controlled by ATP12A; E4F1; PAX3; POU2F1.